Ocular cystinosis
Homo sapiens, Orphanet rare diseases and associated genes

Ocular cystinosis is the benign, adult form of cystinosis, a metabolic disease characterized by an accumulation of cystine crystals in the cornea and conjunctiva responsible for tearing and photophobia and associated with no other additional manifestations.

Identifier: ORPHA:411641
Parent terms: is a Cystinosis; is a Syndromic corneal dystrophy

Associated genes (1):
- CTNS (cystinosin, lysosomal cystine transporter): disease-causing germline mutation(s), PMID:20301574
